Organism: Homo sapiens
Source: LncTarD

Positively regulated targets (1):
- PTEN (phosphatase and tensin homolog): Colorectal cancer, ceRNA(miR-93), cell proliferation(+);cell invasion(+);apoptosis process(-); PMID 30415006

Regulator (lncRNA or gene): CA3-AS1 (CA3 antisense RNA 1)
